L-phosphoserine phosphatase activity
Rattus norvegicus, Gene Ontology annotations

Catalysis of the reaction: O-phospho-L-serine + H2O = L-serine + phosphate, on a free amino acid.

Identifier: GO:0036424
Parent terms: is a phosphatase activity
Aspect: molecular function
Evidence codes: IBA biological aspect of ancestor; IEA electronic annotation; ISO sequence orthology; ISS sequence or structural similarity

Genes annotated directly (1):
- Psph (phosphoserine phosphatase): enables, IEA; ISS; IBA; ISO
